Organism: Mus musculus
Source: Mouse Genome Informatics, Mammalian Phenotype annotations of single-gene genotypes

Genes whose perturbation gives this phenotype (1):
- Gja5 (gap junction protein, alpha 5): Gja5<tm1Paul>/Gja5<+> PMID:12842919

Phenotype: bifid atrial appendage
a cardiac anomaly whereby the left or right atrial appendage is cleaved, forming two separate pouches connected by a thin strand of muscular tissue
Identifier: MP:0004253
Parent terms: is a abnormal heart atrium auricular region morphology
